Transcription factor: Sp1 (Sp1 transcription factor) (part 3 of 3)
Species: Rattus norvegicus
Database: TFLink, small- and large-scale evidence

Targets, continued:
Rab21, Rab22a, Rab23, Rab24, Rab26, Rab27a, Rab28, Rab29, Rab2a, Rab2b, Rab30, Rab31, Rab32, Rab33b, Rab34, Rab35, Rab38, Rab39a, Rab3a, Rab3d, Rab3gap2, Rab40b, Rab40c, Rab43, Rab4a,
Rab4b, Rab5a, Rab5b, Rab5c, Rab5if, Rab6a, Rab7a, Rab8a, Rab8b, Rab9a, Rabac1, Rabep2, Rabgap1, Rabgap1l, Rabggtb, Rabif, Rabl2, Rabl3, Rabl6, Rac1, Racgap1, Rack1, Rad1, Rad17, Rad18,
Rad21, Rad23a, Rad23b, Rad50, Rad51, Rad51ap1, Rad51ap2, Rad51d, Rad52, Rad54l, Rad9a, Rad9b, Radil, Rae1, Raf1, Rai14, Rai2, Ralgapa1, Ralgapa2, Ralgds, Ralgps1, Raly, Ramac, Ran, Ranbp1,
Ranbp17, Ranbp2, Ranbp6, Ranbp9, Rangap1, Rap2a, Rap2b, Rap2c, Rapgef2, Rapgef3, Rapgef6, Rara, Rarg, Rarres1, Rarres2, Rars1, Rars2, Rasa1, Rasa2, Rasa3, Rasa4, Rasal2, Rasd2, Rasgrp2, Rasip1,
Rasl10a, Rasl11a, Rasl11b, Rasl12, Rassf1, Rassf10, Rassf2, Rassf3, Rassf4, Rassf5, Rassf6, Rassf7, Raver1, Rb1cc1, Rbak, Rbbp4, Rbbp5, Rbbp6, Rbbp7, Rbbp8, Rbck1, Rbfa, Rbfox2, Rbis, Rbks,
Rbl2, Rbm10, Rbm11, Rbm14, Rbm15, Rbm15b, Rbm17, Rbm18, Rbm19, Rbm22, Rbm26, Rbm27, Rbm28, Rbm3, Rbm34, Rbm38, Rbm4, Rbm42, Rbm43, Rbm45, Rbm46, Rbm48, Rbm4b, Rbm5, Rbm6,
Rbm7, Rbm8a, Rbms2, Rbmx, Rbmx2, Rbp1, Rbp4, Rbpj, Rbpms, Rbpms2, Rbsn, Rbx1, Rcan1, Rcan2, Rcan3, Rcbtb1, Rcbtb2, Rcc1, Rccd1, Rce1, Rchy1, Rcl1, Rcn1, Rcn2, Rcor2,
Rcor3, Rcsd1, Rdh10, Rdh11, Rdh13, Rdh14, Rdh16, Rdm1, Reck, Recql, Recql4, Recql5, Reep2, Reep3, Reep5, Reep6, Rel, Rela, Relb, Relch, Rell1, Rell2, Relt, Rem1, Rem2,
Ren, Renbp, Repin1, Reps1, Rer1, Rere, Retreg1, Retreg2, Retreg3, Retsat, Rev1, Rev3l, Rexo1, Rexo2, Rexo4, Rexo5, Rfc2, Rfc4, Rfc5, Rffl, Rfk, Rflna, Rflnb, Rfng, Rft1,
Rfx2, Rfx3, Rfx5, Rfx8, Rfxank, RGD1559600, RGD1561215, Rgl1, Rgl2, Rgl3, Rgma, Rgmb, Rgn, Rgp1, Rgs10, Rgs16, Rgs19, Rgs2, Rgs3, Rgs9, Rgs9bp, Rhbdd1, Rhbdd2, Rhbdd3, Rhbdf2,
Rhbdl3, Rhbg, Rheb, Rhebl1, Rhob, Rhobtb1, Rhobtb2, Rhobtb3, Rhoc, Rhod, Rhof, Rhog, Rhoq, Rhot1, Rhot2, Rhou, Rhov, Rhpn1, Rhpn2, Ribc1, Ric1, Ric8a, Ric8b, Rida, Rig1,
Rilp, Rilpl1, Rilpl2, Rimoc1, Rims3, Rin2, Rin3, Ring1, Rint1, Riok1, Riok2, Ripk1, Ripk4, Ripor1, Rita1, Rlf, Rmc1, Rmdn1, Rmdn2, Rmdn3, Rmi2, Rmnd5a, Rnase4, Rnaseh1, Rnaseh2a,
Rnaseh2b, Rnasek, Rnaset2, Rnd1, Rnd2, Rnd3, Rnf10, Rnf103, Rnf11, Rnf111, Rnf114, Rnf115, Rnf122, Rnf123, Rnf125, Rnf126, Rnf128, Rnf13, Rnf139, Rnf14, Rnf141, Rnf144b, Rnf149, Rnf152, Rnf166,
Rnf167, Rnf168, Rnf169, Rnf182, Rnf185, Rnf186, Rnf187, Rnf19a, Rnf19b, Rnf2, Rnf20, Rnf207, Rnf208, Rnf213, Rnf214, Rnf215, Rnf216, Rnf217, Rnf220, Rnf25, Rnf26, Rnf31, Rnf32, Rnf34, Rnf38,
Rnf39, Rnf4, Rnf40, Rnf41, Rnf44, Rnf5, Rnf6, Rnf7, Rnf8, Rnft2, Rngtt, Rnh1, Rnmt, Rnpc3, Rnpep, Rnps1, Ro60, Rock1, Rock2, Rogdi, Rom1, Ropn1l, Rora, Rorb, Rp2,
Rp9, Rpa1, Rpa2, Rpa3, Rpain, Rpap1, Rpap2, Rpap3, Rpe, Rpf2, Rpgr, Rpgrip1l, Rpia, Rpl10, Rpl10a, Rpl10l, Rpl11, Rpl12, Rpl13, Rpl13a, Rpl14, Rpl15, Rpl17, Rpl18, Rpl18a,
Rpl19, Rpl22-ps2, Rpl22l1, Rpl23, Rpl23a, Rpl24, Rpl26, Rpl27, Rpl27a, Rpl28, Rpl29, Rpl3, Rpl30, Rpl31, Rpl32, Rpl34, Rpl35, Rpl36, Rpl36a, Rpl37a, Rpl39, Rpl4, Rpl41, Rpl5, Rpl6,
Rpl7, Rpl7l1, Rpl9, Rplp0, Rplp1, Rpn1, Rpn2, Rpp25l, Rpp30, Rpp38, Rpp40, Rprd1a, Rprd1b, Rprd2, Rprm, Rprml, Rps10, Rps11, Rps12, Rps12l4, Rps15, Rps15a, Rps16, Rps18, Rps19bp1,
Rps2, Rps21, Rps23, Rps24, Rps25, Rps27, Rps27a, Rps27l, Rps28, Rps29, Rps3, Rps3a, Rps4x, Rps4x-ps13, Rps5, Rps6ka1, Rps6ka2, Rps6ka3, Rps6ka4, Rps6ka5, Rps6kb1, Rps6kb2, Rps6kc1, Rps7, Rps7-ps20,
Rps8, Rpsa, Rptor, Rpusd1, Rpusd3, Rpusd4, Rraga, Rragc, Rras, Rras2, Rrbp1, Rrm1, Rrm2, Rrm2b, Rrp1, Rrp15, Rrp1b, Rrp36, Rrp7a, Rrp8, Rrp9, Rrs1, Rsad2, Rsf1, Rsl1,
Rsl24d1, Rsph3, Rsph9, Rspo3, Rspry1, Rsrc2, Rsrp1, Rsu1, RT1-A1, RT1-A2, RT1-CE1, RT1-CE16, RT1-CE4, RT1-CE5, RT1-CE7, RT1-Db1, RT1-DOa, RT1-N3, RT1-S3, RT1-T24-4, Rtca, Rtcb, Rtel1, Rtf1, Rtf2,
Rtkn2, Rtl6, Rtl9, Rtn2, Rtn3, Rtn4, Rtn4ip1, Rtn4r, Rtn4rl1, Rtn4rl2, Rtp3, Rtraf, Rttn, Rubcn, Rufy1, Rufy4, Rundc1, Rundc3b, Runx1, Runx1t1, Runx3, Rusf1, Ruvbl2, Rwdd1, Rwdd2a,
Rwdd2b, Rwdd3, Rwdd4, Rxra, Rxrb, Rxylt1, S100a10, S100a13, S100a16, S100pbp, S1pr2, Saa4, Sack1d, Sack1g, Sack1h, Sacm1l, Sacs, Sae1, Safb, Safb2, Sall1, Sall4, Samd1, Samd12, Samd15,
Samd4a, Samd4b, Samd9, Samhd1, Samm50, Samtor, Sap130, Sap18-ps1, Sap25, Sap30, Sap30bp, Sap30l, Sapcd2, Sar1a, Sar1b, Saraf, Sardh, Sarm1, Sarnp, Sars1, Sars2, Sart1, Sart3, Sash1, Sass6,
Sat1, Sat2, Sav1, Saxo2, Saxo6, Saysd1, Sbds, Sbf1, Sbf2, Sbk1, Sbno1, Sbno2, Sc5d, Scaf11, Scaf4, Scaf8, Scai, Scamp1, Scamp2, Scamp3, Scamp4, Scamp5, Scand1, Scap, Scaper,
Scarb1, Scarb2, Scarf1, Scd, Scd2, Scfd1, Scfd2, Scg5, Schip1, Sclt1, Scly, Scn1b, Scn4b, Scnm1, Scnn1g, Sco1, Scp2, Scpep1, Scrib, Scrn2, Scrn3, Scube1, Scyl1, Scyl2, Scyl3,
Sdad1, Sdc1, Sdc2, Sdc4, Sdcbp, Sdccag8, Sde2, Sdf2, Sdf2l1, Sdf4, Sdha, Sdhaf2, Sdhaf3, Sdhaf4, Sdhb, Sdhc, Sdhd, Sdr39u1, Sdr42e1, Sdr9c7, Sds, Sdsl, Sec11a, Sec11c, Sec13,
Sec14l1, Sec14l2, Sec14l3, Sec14l5, Sec16a, Sec22a, Sec22b, Sec22c, Sec23a, Sec23b, Sec23ip, Sec24a, Sec24b, Sec24c, Sec24d, Sec31a, Sec61a2, Sec61b, Sec61g, Sec63, Secisbp2, Secisbp2l, Sectm1b, Sel1l, Sel1l3,
Selenof, Selenoh, Selenoi, Selenok, Selenom, Selenoo, Selenos, Selenot, Selenov, Sema3c, Sema4b, Sema4c, Sema4g, Sema5a, Sema6d, Sema7a, Senp2, Senp3, Senp6, Senp7, Senp8, Sephs1, Sepsecs, Septin10, Septin11,
Septin2, Septin4, Septin5, Septin7, Septin8, Serac1, Serbp1, Serf1, Serf2, Sergef, Serhl2, Serinc1, Serinc3, Serinc4, Serinc5, Serp1, Serp2, Serpina1, Serpina3c, Serpina3l, Serpina3m, Serpina3n, Serpina4, Serpina6, Serpinb8,
Serpinb9, Serpinc1, Serpind1, Serpine1, Serpine2, Serping1, Serpini1, Sertad1, Sertad3, Sesn1, Sesn2, Sesn3, Set, Setd1a, Setd2, Setd5, Setd6, Setd7, Setdb1, Setdb2, Sez6l2, Sf1, Sf3a1, Sf3a2, Sf3a3,
Sf3b1, Sf3b2, Sf3b3, Sf3b4, Sf3b5, Sf3b6, Sfi1, Sfmbt1, Sfn, Sfpq, Sfr1, Sfswap, Sft2d1, Sft2d2, Sft2d3, Sfxn3, Sfxn4, Sgcb, Sgf29, Sgk1, Sgms1, Sgo1, Sgo2, Sgpp1, Sgsm2,
Sgsm3, Sgta, Sgtb, Sh2b1, Sh2b2, Sh2b3, Sh2d3c, Sh2d4a, Sh3bgrl, Sh3bgrl2, Sh3bgrl3, Sh3bgrl4, Sh3bp1, Sh3bp2, Sh3bp4, Sh3bp5, Sh3bp5l, Sh3d19, Sh3gl1, Sh3gl2, Sh3gl3, Sh3glb1, Sh3glb2, Sh3kbp1, Sh3pxd2a,
Sh3pxd2b, Sh3rf1, Sh3yl1, Shank2, Shank3, Sharpin, Shb, Shc1, Shc4, Shcbp1, Shcbp1l, Shf, Shfl, Shisa2, Shisa3, Shisa4, Shisa5, Shisal2a, Shkbp1, Shld2, Shmt2, Shox2, Shpk, Shprh, Shroom1,
Shroom2, Shtn1, Siae, Siah1, Siah2, Sidt1, Sidt2, Sigirr, Sigmar1, Sik1, Sik2, Sik3, Sike1, Sil1, Simc1, Sin3b, Sinhcaf, Sipa1, Sipa1l2, Sipa1l3, Siral1, Siral2, Sirpa, Sirt1, Sirt2,
Sirt3, Sirt4, Sirt6, Sirt7, Siva1, Six5, Ska1, Ska2, Ska3, Skap2, Ski, Skic2, Skic8, Skp1, Skp2, Slain2, Slbp, Slc10a1, Slc10a2, Slc10a3, Slc10a5, Slc10a7, Slc12a2, Slc12a4, Slc12a5,
Slc12a6, Slc12a7, Slc12a9, Slc13a2, Slc13a3, Slc13a5, Slc15a4, Slc16a1, Slc16a13, Slc16a14, Slc16a2, Slc16a4, Slc16a6, Slc17a2, Slc17a5, Slc17a7, Slc17a9, Slc18b1, Slc19a2, Slc1a3, Slc1a4, Slc1a5, Slc20a1, Slc20a2, Slc22a15,
Slc22a17, Slc22a18, Slc22a23, Slc22a28, Slc22a5, Slc22a6, Slc22a7, Slc22a8, Slc23a1, Slc25a1, Slc25a10, Slc25a11, Slc25a13, Slc25a15, Slc25a16, Slc25a17, Slc25a19, Slc25a20, Slc25a23, Slc25a24, Slc25a25, Slc25a26, Slc25a27, Slc25a28, Slc25a29,
Slc25a3, Slc25a30, Slc25a32, Slc25a33, Slc25a34, Slc25a35, Slc25a36, Slc25a37, Slc25a38, Slc25a39, Slc25a4, Slc25a40, Slc25a42, Slc25a43, Slc25a44, Slc25a47, Slc25a48, Slc25a5, Slc25a51, Slc26a1, Slc26a2, Slc26a8, Slc27a2, Slc27a3, Slc27a4,
Slc27a5, Slc29a1, Slc29a3, Slc2a1, Slc2a12, Slc2a13, Slc2a4, Slc2a6, Slc2a8, Slc2a9, Slc30a1, Slc30a2, Slc30a3, Slc30a4, Slc30a6, Slc30a7, Slc31a1, Slc31a2, Slc33a1, Slc33a2, Slc35a1, Slc35a2, Slc35a3, Slc35a4, Slc35a5,
Slc35b1, Slc35b2, Slc35b4, Slc35c1, Slc35c2, Slc35d1, Slc35d2, Slc35d4, Slc35e2b, Slc35e3, Slc35e4, Slc35f2, Slc35f5, Slc36a1, Slc37a1, Slc37a2, Slc37a3, Slc37a4, Slc38a10, Slc38a12, Slc38a2, Slc38a3, Slc38a6, Slc38a7, Slc38a9,
Slc39a1, Slc39a10, Slc39a13, Slc39a14, Slc39a3, Slc39a4, Slc39a6, Slc39a7, Slc39a8, Slc39a9, Slc3a2, Slc40a1, Slc41a1, Slc41a3, Slc43a1, Slc43a2, Slc44a1, Slc45a3, Slc46a3, Slc48a1, Slc49a3, Slc49a4, Slc4a11, Slc4a1ap, Slc4a2,
Slc4a4, Slc4a7, Slc4a8, Slc50a1, Slc52a2, Slc5a5, Slc5a6, Slc60a1, Slc61a1, Slc66a1, Slc66a2, Slc66a3, Slc67a2, Slc68a1, Slc6a12, Slc6a13, Slc6a6, Slc6a8, Slc6a9, Slc71a2, Slc75a1, Slc7a1, Slc7a11, Slc7a2, Slc7a5,
Slc7a6os, Slc8b1, Slc9a1, Slc9a2, Slc9a3, Slc9a7, Slc9a8, Slco1b2, Slco2a1, Slco2b1, Slco3a1, Slco4a1, Slco4c1, Slco5a1, Slf1, Slf2, Slfn2, Slfn5, Slfn9, Slirp, Slk, Slmap, Sltm, Slu7, Slx1b,
Slx4, Slx4ip, Slx9, Smad1, Smad2, Smad3, Smad4, Smad7, Smagp, Smap1, Smap2, Smarca2, Smarca4, Smarca5, Smarcad1, Smarcal1, Smarcc1, Smarcc2, Smarcd1, Smarcd2, Smarce1, Smc1a, Smc2, Smc3, Smc4,
Smc5, Smc6, Smchd1, Smco4, Smcr8, Smdt1, Smg5, Smg7, Smg9, Smim1, Smim10l1, Smim11, Smim12, Smim13, Smim14, Smim15, Smim19, Smim24, Smim26, Smim29, Smim7, Smim8, Smlr1, Smn1, Smndc1,
Smo, Smoc1, Smox, Smpd1, Smpd2, Smpd3, Smpd4, Sms, Smtn, Smtnl2, Smu1, Smyd4, Smyd5, Snai1, Snai2, Snai3, Snap29, Snap47, Snapc1, Snapc3, Snapc5, Snapin, Snd1, Sned1, Snf8,
Snip1, Snn, Snrk, Snrnp200, Snrnp25, Snrnp27, Snrnp35, Snrnp40, Snrnp48, Snrnp70, Snrpa, Snrpa1, Snrpb, Snrpb2, Snrpc, Snrpd1, Snrpd2, Snrpd3, Snrpe, Snrpf, Snrpg, Snta1, Sntb1, Sntb2, Sntg2,
Snu13, Snupn, Snx1, Snx11, Snx12, Snx13, Snx14, Snx16, Snx17, Snx18, Snx19, Snx2, Snx21, Snx22, Snx25, Snx27, Snx29, Snx30, Snx33, Snx4, Snx5, Snx6, Snx7, Snx8, Soat1,
Soat2, Sobp, Socs1, Socs3, Socs4, Socs7, Sod1, Sod2, Son, Sord, Sort1, Sos1, Sos2, Sowaha, Sowahb, Sowahc, Sox12, Sox13, Sox14, Sox2, Sox7, Sox8, Sox9, Sp1, Sp140,
Sp2, Sp3, Sp4, Sp5, Sp8, Spa17, Spag1, Spag5, Spag6, Spag7, Spag8, Spag9, Sparc, Spast, Spata1, Spata13, Spata17, Spata2, Spata2L, Spata33, Spata6, Spata7, Spc24, Spc25, Spcs1,
Spcs2, Spdl1, Spdya, Specc1, Specc1l, Spef1, Spg11, Spg21, Spg7, Sphk1, Sphk2, Spice1, Spidr, Spindoc, Spint1, Spint2, Spire1, Spns1, Spns2, Spop, Spopl, Spout1, Spp2, Sppl2a, Sppl2b,
Spr, Spred1, Spred2, Spred3, Spring1, Sprtn, Spry1, Spry2, Spry4, Spryd3, Spryd4, Spryd7, Spsb1, Spsb3, Spsb4, Sptan1, Sptb, Sptlc1, Sptlc2, Sptssa, Spty2d1, Sqle, Sqstm1, Srbd1, Srd5a1,
Srd5a3, Srebf1, Srebf2, Srek1, Srf, Srfbp1, Srgap2, Srgap3, Srgn, Sri, Srm, Srp14, Srp19, Srp54a, Srp9, Srpk1, Srpk2, Srpra, Srpx, Srrd, Srrm1, Srrm3, Srsf1, Srsf10, Srsf11,
Srsf2, Srsf3, Srsf4, Srsf5, Srsf6, Srsf7, Srsf9, Srxn1, Ss18, Ss18l1, Ss18l2, Ssb, Ssbp1, Ssbp3, Ssh2, Ssh3, Ssmem1, Ssna1, Ssr1, Ssr2, Ssr4, Ssrp1, Sstr1, Ssu72, Ssuh2,
Ssx2ip, St13, St14, St3gal1, St3gal3, St3gal4, St3gal5, St6gal1, St6galnac2, St6galnac3, St6galnac4, St7l, St8sia1, St8sia4, Stag1, Stag2, Stag3, Stam, Stam2, Stambp, Stap2, Stard10, Stard13, Stard3, Stard3nl,
Stard4, Stard5, Stard6, Stard7, Stard8, Stard9, Stat1, Stat2, Stat3, Stat4, Stat5a, Stat5b, Stat6, Stau1, Stbd1, Steap1, Steap2, Steep1, Stim1, Stim2, Stimate, Stip1, Stk10, Stk11, Stk11ip,
Stk16, Stk17b, Stk25, Stk26, Stk3, Stk32c, Stk36, Stk38, Stk39, Stk4, Stk40, Stkld1, Stmn1, Stmp1, Stn1, Stom, Stoml1, Stoml2, Stpg1, Stpg2, Strada, Stradb, Strc, Strip2, Strn,
Strn3, Sts, Stt3b, Stub1, Stx11, Stx12, Stx16, Stx18, Stx1a, Stx2, Stx3, Stx4, Stx5, Stx6, Stx7, Stx8, Stxbp1, Stxbp2, Stxbp3, Stxbp4, Stxbp5, Stxbp6, Styx, Styxl1, Sub1,
Sucla2, Suclg1, Suclg2, Suco, Suds3, Sufu, Sugp1, Sugp2, Sugt1, Sulf2, Sult1a1, Sult1d1, Sult1e1, Sult2b1, Sumf2, Sumo1, Sumo2, Sumo3, Sun2, Sun3, Suox, Supt16h, Supt20h, Supt4h1, Supt5h,
Supt6h, Supt7l, Supv3l1, Surf4, Susd1, Susd2, Susd3, Susd6, Suv39h1, Suv39h2, Suz12, Sv2a, Svbp, Svip, Svop, Swap70, Swi5, Swsap1, Swt1, Syap1, Syce2, Syde2, Syf2, Sympk, Syn1,
Syn2, Syne3, Syngap1, Syngr2, Syngr4, Synj1, Synj2, Synj2bp, Synm, Synpo, Synpo2, Sypl1, Sypl2, Sys1, Syt1, Syt11, Syt17, Syt7, Syt9, Sytl4, Szrd1, Tab1, Taco1, Tada1, Tada2a,
Tada2b, Tada3, Taf10, Taf11, Taf12, Taf13, Taf1b, Taf1c, Taf1d, Taf2, Taf3, Taf4b, Taf5, Taf5l-ps1, Taf5l1, Taf6, Taf6l, Taf7, Taf8, Taf9, Taf9b, Tafa4, Tafazzin, Tagln2, Tal1,
Taldo1, Tamalin, Tamm41, Tanc1, Tanc2, Tango2, Tango6, Tank, Taok2, Tap1, Tapbp, Tarbp1, Tarbp2, Tardbp, Tars1, Tars2, Tars3, Tas1r1, Tas1r2, Tas1r3, Tasor, Tasp1, Tat, Tatdn2, Tax1bp1,
Tax1bp3, Tbc1d10a, Tbc1d10b, Tbc1d13, Tbc1d14, Tbc1d15, Tbc1d17, Tbc1d2, Tbc1d20, Tbc1d22a, Tbc1d22al, Tbc1d23, Tbc1d25, Tbc1d2b, Tbc1d30, Tbc1d31, Tbc1d32, Tbc1d4, Tbc1d5, Tbc1d7, Tbc1d8, Tbc1d8b, Tbc1d9, Tbc1d9b, Tbca,
Tbcc, Tbccd1, Tbcd, Tbce, Tbck, Tbk1, Tbl1x, Tbl2, Tbl3, Tbp, Tbpl1, Tbrg4, Tbx2, Tbx20, Tbx3, Tcaim, Tcam1, Tcea1, Tcea2, Tcea3, Tceal8, Tceal9, Tceanc2, Tcerg1, Tcf12,
Tcf21, Tcf24, Tcf25, Tcf3, Tcf4, Tcf7, Tcf7l1, Tchp, Tcim, Tcirg1, Tcn2, Tcof1, Tcp1, Tcp11l1, Tcta, Tctn1, Tctn2, Tdg, Tdo2, Tdp2, Tdrd5, Tdrd7, Tdrkh, Tdrp, Tead1,
Tead2, Tead3, Tec, Tecpr1, Tecr, Tedc1, Tedc2, Tef, Tekt1, Telo2, Tent2, Tent4a, Tent4b, Tent5a, Tent5b, Tent5c, Tep1, Tepsin, Terf1, Terf2, Terf2ip, Tert, Tes, Tesk1, Tesk2,
Tesmin, Tet2, Tet3, Tex14, Tex2, Tex22, Tex261, Tex264, Tex30, Tex9, Tf, Tfam, Tfap2c, Tfap4, Tfb1m, Tfcp2, Tfcp2l1, Tfdp1, Tfe3, Tfip11, Tfpt, Tfr2, Tgds, Tgfa, Tgfb1,
Tgfb2, Tgfbi, Tgfbr2, Tgfbr3, Tgfbrap1, Tgif1, Tgif2, Tgm1, Tgm2, Tgoln2, Tgs1, Thada, Thap1, Thap11, Thap12, Thap2, Thap3, Thap4, Thap6, Thap7, Thbs3, Them4, Them6, Them7, Thg1l,
Thnsl1, Thoc2, Thoc3, Thoc6, Thoc7, Thop1, Thrap3, Thrb, Thsd1, Thtpa, Thumpd2, Thumpd3, Thyn1, Tia1, Tial1, Tifa, Tigar, Tigd2, Tigd3, Tigd5, Timcc, Timeless, Timm10, Timm10b, Timm13,
Timm17a, Timm21, Timm22, Timm23-ps8, Timm29, Timm44, Timm50, Timm8b, Timm9, Timmdc1, Timp2, Timp3, Tinagl1, Tinf2, Tiparp, Tiprl, Tjap1, Tjp1, Tjp2, Tjp3, Tk1, Tk2, Tkfc, Tkt, Tlcd1,
Tlcd2, Tle1, Tle2, Tle3, Tle4, Tle6, Tlk1, Tlk2, Tll2, Tlnrd1, Tlr2, Tlr3, Tlr7, Tlx3, Tm2d1, Tm2d2, Tm2d3, Tm6sf2, Tm9sf1, Tm9sf2, Tm9sf3, Tma16, Tmbim1, Tmbim4, Tmbim6,
Tmc8, Tmcc3, Tmco1, Tmco4, Tmco6, Tmed1, Tmed2, Tmed3, Tmed4, Tmed5, Tmed7, Tmed8, Tmed9, Tmem101, Tmem102, Tmem106a, Tmem106b, Tmem106c, Tmem107, Tmem109, Tmem115, Tmem121, Tmem123, Tmem126a, Tmem126b,
Tmem127, Tmem128, Tmem129, Tmem131l, Tmem132a, Tmem134, Tmem135, Tmem138, Tmem140, Tmem141, Tmem143, Tmem144, Tmem147, Tmem14a, Tmem14c, Tmem150a, Tmem151a, Tmem156, Tmem158, Tmem160, Tmem163, Tmem165, Tmem167b, Tmem169, Tmem170a,
Tmem170b, Tmem171, Tmem175, Tmem176a, Tmem176b, Tmem177, Tmem179b, Tmem18, Tmem181, Tmem183a, Tmem184a, Tmem184b, Tmem184c, Tmem185a, Tmem185b, Tmem186, Tmem198, Tmem198b, Tmem200b, Tmem201, Tmem203, Tmem204, Tmem205, Tmem208, Tmem209,
Tmem210, Tmem214, Tmem216, Tmem218, Tmem219, Tmem220, Tmem222, Tmem223, Tmem229b, Tmem230, Tmem231, Tmem237, Tmem240, Tmem242, Tmem243, Tmem245, Tmem25, Tmem250, Tmem252, Tmem254, Tmem256, Tmem259, Tmem260, Tmem263, Tmem268,
Tmem270, Tmem33, Tmem35b, Tmem38a, Tmem38b, Tmem39a, Tmem41a, Tmem41b, Tmem43, Tmem44, Tmem47, Tmem50a, Tmem50b, Tmem51, Tmem53, Tmem59, Tmem60, Tmem62, Tmem63a, Tmem64, Tmem65, Tmem67, Tmem68, Tmem69, Tmem70,
Tmem79, Tmem80, Tmem82, Tmem86a, Tmem87b, Tmem88, Tmem9, Tmem94, Tmem97, Tmem98, Tmem9b, Tmf1, Tmie, Tmlhe, Tmod3, Tmpo, Tmprss11e, Tmprss12, Tmprss2, Tmprss6, Tmprss7, Tmsb10, Tmsb4x, Tmt1a, Tmt1b,
Tmtc1, Tmtc2, Tmtc3, Tmtc4, Tmub1, Tmub2, Tmx1, Tmx3, Tmx4, Tnfaip1, Tnfaip2, Tnfaip3, Tnfaip8l1, Tnfaip8l3, Tnfrsf12a, Tnfrsf19, Tnfrsf1a, Tnfrsf1b, Tnfrsf21, Tnfrsf9, Tnfsf12, Tnfsf13, Tnfsf9, Tnik, Tnip1,
Tnip2, Tnk2, Tnks, Tnnc1, Tnpo1, Tnpo2, Tnpo3, Tnrc18, Tnrc6a, Tnrc6b, Tns1, Tob1, Tob2, Toe1, Togaram1, Tollip, Tom1, Tom1l1, Tom1l2, Tomm20, Tomm22, Tomm34, Tomm40, Tomm40l, Tomm5,
Tomm6, Tomm7, Tomm70, Tonsl, Top1mt, Top2a, Top3a, Top3b, Topbp1, Tor1a, Tor1aip1, Tor1aip2, Tor1b, Tor2a, Tor3a, Tor4a, Tox2, Tox4, Tp53, Tp53bp1, Tp53bp2, Tp53i11, Tp53i13, Tp53inp2, Tp53rka,
Tpbg, Tpbgl, Tpcn2, Tpd52l1, Tpd52l2, Tpgs1, Tpgs2, Tph1, Tpk1, Tpm1, Tpm2, Tpm3, Tpm4, Tpmt, Tpp1, Tppp, Tppp3, Tpr, Tpra1, Tprg1l, Tprn, Tpst1, Tpst2, Tpt1, Tpx2,
Tra2a, Tra2b, Trabd, Trabd2b, Traf1, Traf2, Traf3, Traf4, Traf6, Traf7, Trafd1, Traip, Trak2, Tram2, Trap1, Trappc1, Trappc10, Trappc11, Trappc12, Trappc13, Trappc14, Trappc2l, Trappc3, Trappc4, Trappc5,
Trappc6a, Trappc6b, Trex1, Trib1, Trib2, Trib3, Trim13, Trim14, Trim15, Trim17, Trim21, Trim23, Trim25, Trim26, Trim27, Trim28, Trim29, Trim3, Trim32, Trim33, Trim34, Trim35, Trim36, Trim37, Trim39,
Trim41, Trim44, Trim45, Trim46, Trim47, Trim5, Trim59, Trim62, Trim67, Trim68, Trim7, Trim8, Trim9, Triobp, Trip10, Trip11, Trip12, Trip13, Trip4, Trip6, Triqk, Trir, Trit1, Trmo, Trmt1,
Trmt10a, Trmt10c, Trmt11, Trmt112, Trmt13, Trmt1l, Trmt2a, Trmt5, Trmt6, Trmu, Trnau1ap, Trnt1, Troap, Trpc1, Trpc4ap, Trpc5os, Trpc6, Trpt1, Trpv2, Trpv4, Trub2, Tsacc, Tsc2, Tsc22d1, Tsc22d2,
Tsc22d3, Tsen15, Tsen2, Tsen54, Tsfm, Tsg101, Tsga10, Tsku, Tsn, Tsnax, Tsnaxip1, Tspan12, Tspan13, Tspan14, Tspan15, Tspan17, Tspan2, Tspan3, Tspan31, Tspan33, Tspan5, Tspan6, Tspan9, Tspear, Tspo,
Tspyl1, Tspyl2, Tspyl4, Tsr1, Tsr3, Tssc4, Tssk1b, Tssk6, Tst, Tstd1, Tstd2, Ttbk1, Ttbk2, Ttc1, Ttc13, Ttc14, Ttc16, Ttc19, Ttc21a, Ttc21b, Ttc23l, Ttc27, Ttc3, Ttc32, Ttc33,
Ttc36, Ttc39a, Ttc39b, Ttc39c, Ttc39d, Ttc4, Ttc5, Ttc7a, Ttc8, Ttc9, Ttc9c, Ttf1, Ttf2, Tti2, Ttk, Ttl, Ttll1, Ttll13, Ttll3, Ttll6, Ttll9, Ttpa, Ttpal, Ttr, Ttyh2,
Ttyh3, Tuba1a, Tuba1b, Tuba1c, Tuba4a, Tubb2a, Tubb3, Tubb4b, Tubb5, Tubb6, Tube1, Tubg1, Tubgcp3, Tubgcp4, Tubgcp5, Tubgcp6, Tufm, Tuft1, Tusc3, Tut1, Tut7, Tvp23b, Twf1, Twf2, Twist1,
Twist2, Twnk, Twsg1, Txlna, Txlng, Txn2, Txndc11, Txndc12, Txndc15, Txndc17, Txndc5, Txndc9, Txnip, Txnl1, Txnl4a, Txnrd1, Txnrd3, Tyk2, Tyms, Tyro3, Tysnd1, Tyw1, Tyw2, Tyw3, Tyw5,
U2af1, U2af1l4, U2af2, U2surp, Uaca, Uap1, Uap1l1, Uba1, Uba3, Uba5, Uba52, Uba6, Ubac1, Ubac2, Ubald2, Ubap1, Ubap2, Ubap2l, Ubash3b, Ubc, Ube2a, Ube2c, Ube2d1, Ube2d3, Ube2e1,
Ube2e3, Ube2g1, Ube2g2, Ube2h, Ube2j1, Ube2j2, Ube2k, Ube2l3, Ube2o, Ube2q1, Ube2q2, Ube2q2l, Ube2ql1, Ube2r2, Ube2s, Ube2v1l1, Ube2v2, Ube2z, Ube3a, Ube3c, Ube3d, Ube4a, Ube4b, Ubfd1, Ubiad1,
Ubl3, Ubl4a, Ubl5, Ubl7, Ublcp1, Ubn1, Ubn2, Ubox5, Ubp1, Ubqln1, Ubqln2, Ubqln4, Ubr1, Ubr2, Ubr3, Ubr4, Ubr7, Ubtd1, Ubtd2, Ubtf, Ubxn1, Ubxn11, Ubxn4, Uchl3, Uchl5,
Uck1, Uck2, Ucp2, Uevld, Ufd1, Ufl1, Ufm1, Ufsp1, Ufsp2, Ugdh, Uggt1, Ugp2, Ugt1a1, Ugt2b, Ugt2b1, Ugt2b15, Ugt2b37, Uhmk1, Uhrf1, Uhrf2, Uimc1, Ulk1, Ulk2, Ulk3, Umps,
Unc119, Unc13b, Unc13d, Unc45a, Unc50, Unc5b, Unc5cl, Unc93a, Unc93b1, Ung, Uox, Upb1, Upf1, Upf2, Upf3a, Upf3b, Upp1, Upp2, Uprt, Uqcc1, Uqcc2, Uqcc3, Uqcc4, Uqcc6, Uqcr10,
Uqcr11, Uqcrb, Uqcrc1, Uqcrc2, Uqcrfs1, Uqcrh, Uqcrq, Urb1, Urgcp, Uri1, Urm1, Uroc1, Urod, Uros, Usb1, Use1, Usf1, Usf2, Usf3, Ush1c, Ushbp1, Uso1, Usp1, Usp10, Usp11,
Usp14, Usp15, Usp16, Usp18, Usp19, Usp2, Usp20, Usp21, Usp22, Usp24, Usp25, Usp27x, Usp28, Usp3, Usp30, Usp31, Usp36, Usp38, Usp4, Usp43, Usp45, Usp46, Usp47, Usp48, Usp5,
Usp53, Usp54, Usp6nl, Usp7, Usp8, Usp9x, Uspl1, Utp11, Utp14a, Utp15, Utp18, Utp20, Utp23, Utp25, Utp3, Utp6, Utrn, Uts2b, Uvrag, Uvssa, Uxt, Vac14, Vamp1, Vamp2, Vamp3,
Vamp4, Vamp8, Vangl2, Vapa, Vapb, Vars1, Vars2, Vash1, Vasn, Vasp, Vat1, Vav2, Vav3, Vax2, Vbp1, Vcf1, Vcl, Vcp, Vcpip1, Vdac1, Vdac2, Vdac3, Vdr, Vegfa, Vegfb,
Vezt, Vgf, Vgll4, Vhl, Vill, Vim, Vipas39, Virma, Vkorc1, Vkorc1l1, Vma12, Vma22, Vmac, Vmp1, Vnn3, Vps11, Vps13a, Vps13c, Vps13d, Vps16, Vps18, Vps25, Vps26a, Vps26b, Vps26c,
Vps28, Vps29, Vps33a, Vps33b, Vps35, Vps35l, Vps37a, Vps37b, Vps37c, Vps37d, Vps39, Vps45, Vps4b, Vps50, Vps51, Vps52, Vps72, Vps9d1, Vrk1, Vrk2, Vrk3, Vsig10, Vta1, Vti1a, Vti1b,
Vtn, Vwa8, Vwce, Wac, Wars1, Wars2, Wasf1, Washc2c, Washc3, Washc4, Washc5, Wasl, Wbp1l, Wbp2, Wbp2nl, Wbp4, Wdcp, Wdfy1, Wdfy2, Wdfy3, Wdhd1, Wdpcp, Wdr1, Wdr11, Wdr12,
Wdr13, Wdr18, Wdr19, Wdr20, Wdr24, Wdr3, Wdr31, Wdr33, Wdr35, Wdr36, Wdr37, Wdr4, Wdr41, Wdr43, Wdr44, Wdr45b, Wdr46, Wdr47, Wdr48, Wdr53, Wdr55, Wdr59, Wdr5b, Wdr7, Wdr70,
Wdr73, Wdr74, Wdr75, Wdr76, Wdr81, Wdr82, Wdr83, Wdr83os, Wdr90, Wdr91, Wdr97, Wdsub1, Wdtc1, Wee1, Wfdc2, Wfdc3, Wfikkn2, Wfs1, Whamm, Whrn, Wif1, Wipf3, Wipi1, Wipi2, Wiz,
Wls, Wnk1, Wnk2, Wnk4, Wnt4, Wnt9a, Wnt9b, Wrap53, Wrap73, Wrn, Wrnip1, Wsb1, Wsb2, Wt1, Wtap, Wwc1, Wwc2, Wwtr1, Xab2, Xaf1, Xbp1, Xdh, Xk, Xkr6, Xpc,
Xpnpep1, Xpnpep2, Xpnpep3, Xpo1, Xpo4, Xpo5, Xpo6, Xpo7, Xpot, Xpr1, Xrcc1, Xrcc2, Xrcc4, Xrcc5, Xrcc6, Xrn1, Xrn2, Xrra1, Xtbd1, Xxylt1, Xylb, Xylt2, Yae1, Yaf2, Yap1,
Yars1, Yars2, Ybey, Ybx1, Ybx1-ps3, Ybx2, Ybx3, Ydjc, Yeats4, Yes1, Yif1a, Yipf1, Yipf2, Yipf3, Yipf4, Yipf5, Yipf6, Yju2, Yju2b, Ykt6, Ylpm1, Yod1, Ypel2, Ypel3, Ypel5,
Yrdc, Ythdc1, Ythdf1, Ythdf2, Ythdf3, Ywhab, Ywhae, Ywhag, Ywhah, Ywhaq, Ywhaz, Yy1, Zbed3, Zbp1, Zbtb1, Zbtb10, Zbtb11, Zbtb12, Zbtb16, Zbtb17, Zbtb20, Zbtb21, Zbtb22, Zbtb24, Zbtb25,
Zbtb26, Zbtb3, Zbtb35, Zbtb37, Zbtb39, Zbtb41, Zbtb42, Zbtb43, Zbtb44, Zbtb45, Zbtb46, Zbtb48, Zbtb49, Zbtb5, Zbtb6, Zbtb7a, Zbtb7b, Zbtb7c, Zbtb8a, Zbtb8os, Zbtb9, Zc2hc1a, Zc2hc1c, Zc3h10, Zc3h11a,
Zc3h12a, Zc3h12c, Zc3h13, Zc3h14, Zc3h15, Zc3h18, Zc3h3, Zc3h4, Zc3h6, Zc3h7b, Zc3h8, Zc3hav1, Zc3hav1l, Zc3hc1, Zc4h2, Zcchc17, Zcchc2, Zcchc24, Zcchc3, Zcchc4, Zcchc7, Zcchc8, Zcchc9, Zcrb1, Zdhhc1,
Zdhhc12, Zdhhc13, Zdhhc14, Zdhhc16, Zdhhc17, Zdhhc18, Zdhhc2, Zdhhc20, Zdhhc23, Zdhhc24, Zdhhc4, Zdhhc6, Zdhhc7, Zdhhc8, Zdhhc9, Zer1, Zfand1, Zfand2a, Zfand3, Zfand4, Zfand5, Zfat, Zfc3h1, Zfhx2, Zfp105,
Zfp11, Zfp110, Zfp133, Zfp142, Zfp143, Zfp148, Zfp157, Zfp174, Zfp180, Zfp189, Zfp202, Zfp207, Zfp212, Zfp213, Zfp236, Zfp24, Zfp248, Zfp251, Zfp263, Zfp275, Zfp276, Zfp277, Zfp280d, Zfp282, Zfp292,
Zfp296, Zfp3, Zfp318, Zfp319, Zfp322a, Zfp324, Zfp329, Zfp335, Zfp346, Zfp35, Zfp354a, Zfp354c, Zfp358, Zfp36, Zfp367, Zfp36l1, Zfp36l2, Zfp37, Zfp382, Zfp384, Zfp385a, Zfp386, Zfp39, Zfp394, Zfp397,
Zfp398, Zfp41, Zfp410, Zfp414, Zfp428, Zfp438, Zfp444, Zfp449, Zfp451, Zfp455, Zfp455l1, Zfp467, Zfp472, Zfp496, Zfp503, Zfp507, Zfp512, Zfp512b, Zfp513, Zfp516, Zfp518a, Zfp526, Zfp54, Zfp57, Zfp574,
Zfp593, Zfp597, Zfp598, Zfp61, Zfp618, Zfp637, Zfp638, Zfp64, Zfp641, Zfp644, Zfp653, Zfp655, Zfp667, Zfp668, Zfp672, Zfp68, Zfp688, Zfp689, Zfp691, Zfp692, Zfp696, Zfp703, Zfp704, Zfp706, Zfp707,
Zfp707l1, Zfp709, Zfp710, Zfp711, Zfp746, Zfp764, Zfp764l1, Zfp771, Zfp772, Zfp773-ps1, Zfp775, Zfp787, Zfp800, Zfp830, Zfp839, Zfp84, Zfp865, Zfp879, Zfp90, Zfp91, Zfp94, Zfp949, Zfp954, Zfp956, Zfpl,
Zfpl1, Zfpm1, Zfr, Zfr2, Zftraf1, Zfx, Zfyve1, Zfyve16, Zfyve19, Zfyve21, Zfyve26, Zfyve27, Zgpat, Zhx1, Zic3, Zic4, Zic5, Zkscan1, Zkscan3, Zkscan4, Zkscan5, Zkscan7, Zkscan8, Zmat1, Zmat2,
Zmat3, Zmiz1, Zmpste24, Zmym1, Zmym4, Zmym6, Zmynd12, Zmynd15, Zmynd19, Zmynd8, Znf431l4, Znf740, Znf768, Znf846, Znfx1, Zng1a, Znhit1, Znhit2, Znhit3, Znhit6, Znrd1as1, Znrd2, Znrf1, Znrf2, Zpbp2,
Zpr1, Zranb2, Zrsr2, Zrsr2-ps1, Zscan12, Zscan2, Zscan21, Zscan26, Zswim3, Zswim4, Zswim5, Zswim6, Zswim7, Zswim8, Zup1, Zw10, Zwilch, Zwint, Zxdc, Zyg11a, Zyx, Zzef1
